Transcription factor: Bhlhe40 (basic helix-loop-helix family, member e40) (part 3 of 3)
Species: Mus musculus
Database: UniBind robust binding sites
Method: ChIP-seq peaks with a well-placed motif match, within 1000 bases of a transcription start site; from most of the collection's experiments

Genes with a site, most supported first, continued:
Hmgcs1 ENSMUSG00000094634 ENSMUSG00000072723 Gm26661 Flnb Dnase1l3 Abhd6 Slc4a7 ENSMUSG00000114586 Gm47797 Top2b Gm48163 Rpl15 Nkiras1 ENSMUSG00000035129 Ecd Fam149b Anxa7 Ppp3cb 1810062O18Rik Sec24c Pofut4 Ndst2 Vcl Gm32307
Gm47921 Zcchc24 Arf4 ENSMUSG00000090861 Appl1 Tasor Prkcd Stimate Nt5dc2 Nisch Gm23946 Timm23 Parg Gm48914 Gm49032 Tspan14 ENSMUSG00000114196 Dydc1 Ptger2 Gm49364 Psmc6 Gm49192 Wdhd1 Socs4 Gm49150
Mapk1ip1l ENSMUSG00000114977 Atg14 Gm49310 Tmem260 Ap5m1 Exoc5 Gm48940 Mettl17 Ndrg2 Gm49086 Chd8 Traj35 Traj36 Dad1 Abhd4 Mrpl52 Haus4 4931414P19Rik Homez Ngdn Dhrs4 Carmil3 ENSMUSG00000115778 Psme1
Tm9sf1 Gm49747 Dhrs1 Nop9 Nynrin Cbln3 Khnyn Sdr39u1 Mphosph8 Btf3-ps18 Gm8971 Ift88 Sap18 Mir3077 Ska3 Mrpl57 Nup58 ENSMUSG00000101797 Sacs Spryd7 ENSMUSG00000097997 ENSMUSG00000098626 ENSMUSG00000102151 Gm18146 Pinx1
Extl3 Zfp395 Gm48449 Adam2 Trim35 1700001G11Rik ENSMUSG00000098365 Dock5 Chmp7 ENSMUSG00000114446 Egr3 Slc39a14 Dmtn Dok2 Mlnr-ps Fndc3a Itm2b Lrch1 Lcp1 ENSMUSG00000089733 Zc3h13 Siah3 Tpt1 Gm4285 Kctd4
Tsc22d1 Ccdc122 Lacc1 Vwa8 Naa16 Wbp4 Mir759 Olfm4 Pcdh17 Mzt1 Gm41230 Gm34589 Mir5130 Kctd12 Cln5 Mycbp2 Spry2 Oxgr1 Farp1 Ubac2 ENSMUSG00000102112 Tm9sf2 ENSMUSG00000085615 Clybl Tmtc4
Fgf14 Fbxo4 Oxct1 ENSMUSG00000087221 Ttc33 ENSMUSG00000087532 Dab2 Fyb1 Rictor Cplane1 Ranbp3l Lmbrd2 Skp2 Spef2 Prlr Dnajc21 Brix1 Rad1 Amacr Mtmr12 Gm38234 ENSMUSG00000115355 Myo10 Ank Otulin
Marchf6 Cct5 Atpsckmt Rida Pop1 Osr2 Fbxo43 Spag1 Gm49282 Zfp706 Gm26766 Rrm2b ENSMUSG00000115249 Gm49090 Angpt1 Sybu Mir1907 Eif3h Med30 Ext1 Taf2 Zhx2 Tbc1d31 9130401M01Rik Sqle
Trib1 Gm22519 ENSMUSG00000104552 ENSMUSG00000115868 Chrac1 Ptk2 Gm49066 Ly6d Ly6k ENSMUSG00000101132 ENSMUSG00000099034 Top1mt Zc3h3 Gfus Ccdc166 Puf60 Plec Parp10 Ppp1r16a Lrrc24 Zfp7 Gm49527 Rbfox2 Myh9 Pvalb
Ncf4 Cyth4 Ankrd54 Gm10863 Pla2g6 Tmem184b Sun2 Gm16576 Nptxr Rpl3 ENSMUSG00000105167 Mgat3 Gm23220 Mir5113 Sgsm3 Rangap1 ENSMUSG00000116157 Xrcc6 Desi1 Snu13 Srebf2 Gm49503 Pheta2 n-R5s41 Cyp2d22
Gm29019 Cyb5r3 Gm49463 Tspo Scube1 Parvg Prr5 Atxn10 Wnt7b AU022754 Cdpf1 Trmu Gm49548 Celsr1 Sbf1 Ncaph2 Arsa ENSMUSG00000116190 Adamts20 Pus7l Irak4 Tmem117 ENSMUSG00000095169 Slc38a1 Amigo2
Rpap3 Rapgef3 Hdac7 Or8s16 Kansl2 Ddx23 Rnd1 Gm34152 Gm49437 ENSMUSG00000116506 Spats2 Smarcd1 ENSMUSG00000090500 Pou6f1 Gm49492 Tmdd1 Acvrl1 Tamalin A330009N23Rik Krt80 Krt1 Csad Prr13 Pcbp2 Atp5mc2
Mir688 Calcoco1 Hoxc12 Gm10830 ENSMUSG00000101356 D930007P13Rik Zfp385a ENSMUSG00000005983 Ift38 ENSMUSG00000103481 Adcy9 Tfap4 Coro7 Hmox2 Eef2kmt Mettl22 Usp7 Gm26822 Rmi2 Rsl1d1 2610020C07Rik Gspt1 Mir1945 Snx29 Shisa9
Ercc4 Mir193b Pla2g10 Mzt2 Cebpd Spidr Yars2 Fgd4 Ppm1f 2610318N02Rik Mir130b Mir301b Snap29 Pi4ka Crkl Aifm3 Gm49684 Klhl22 ENSMUSG00000116777 Dgcr2 Gm20518 Gsc2 AA914427 Rtn4r Ranbp1
Trmt2a Mir1306 Mir3618 ENSMUSG00000087556 Comt Txnrd2 Gnb1l Rtl10 Septin5 Gm49601 Cldn5 Hira Mrpl40 Iglv3 Iglv2 Ap2m1 Abcf3 Gm15760 Alg3 Eef1akmt4 Eef1ece2 Psmd2 Fam131a Mir7680 Magef1
Map3k13 1300002E11Rik Liph Tra2b Gm8130 Ccdc50 Gm32679 4632428C04Rik Fam43a Slc51a Heg1 Pdia5 ENSMUSG00000052192 Wdr5b Ildr1 Slc15a2 Stxbp5l Ndufb4 Cox17 ENSMUSG00000095464 Arhgap31 4932412D23Rik Ccdc191 Qtrt2 Ccdc80
Abhd10 Cip2a Dzip3 Cblb Nxpe3 Zbtb11 Pcnp Tfg Tmem45a Gm15839 Tomm70a Gm49581 Cmss1 Or5k8 Nsun3 Zfp654 Cggbp1 Rbm11 Nrip1 Usp25 Mir99ahg Gm49604 4930478L05Rik Mrpl39 Ltn1
Usp16 Bach1 Tiam1 Paxbp1 4931406G06Rik Tmem50b Gm15976 Mrps6 Slc5a3 Gm49711 1700029J03Rik Setd4 Gm49618 Pigp Ttc3 Psmg1 ENSMUSG00000117324 Mx1 B230307C23Rik ENSMUSG00000097874 ENSMUSG00000116941 Gm49780 Rsph3a Gm1604a T2
Pde10a Agpat4 Wtap Wdr27 1600012H06Rik ENSMUSG00000092577 Dll1 Prdm9 Gm5232 Zfp160 Zfp54 Zfp52 9330136K24Rik Zfp229 Zfp947 Zfp944 Zfp758 ENSMUSG00000098164 Zfp13 Hcfc1r1 Thoc6 Srrm2 Pdpk1 Mir6965 Ccnf
Pgp Pkd1 Nherf2 Npw Tbl3 Hs3st6 Nme3 Mapk8ip3 Unkl Cacna1h Lmf1 Rab40c Gm16278 Capn15 1700022N22Rik Rab11fip3 Arhgdig Neurl1b Ergic1 Hmga1 Gm49774 Rps10 ENSMUSG00000087387 Gm49804 Pacsin1
Bltp3a Taf11 Anks1 Tcp11 Gm50238 Kctd20 ENSMUSG00000117080 Stk38 Cpne5 BC004004 Gm36199 ENSMUSG00000117575 Rnf8 ENSMUSG00000098374 ENSMUSG00000117376 Cmtr1 Ubash3a Ndufv3 Gm49999 ENSMUSG00000088406 Brd4 Akap8l Pglyrp2 Cyp4f13 Adamts10
Angptl4 Kifc1 ENSMUSG00000092512 AA388235 Ppt2 Gm20460 Atf6b Stk19-ps1 Nelfe Skic2 1110038B12Rik Gm25744 Ltb Mir6973a Ddx39b H2-Q4 ENSMUSG00000079505 H2-Q7 Cchcr1 Tcf19 Ppp1r18 Mrps18b Ppp1r10 ENSMUSG00000049832 Abcf1
H2-T13 2410017I17Rik H2-T7 ENSMUSG00000092366 Rnf39 Tnfrsf21 Enpp4 Runx2 Supt3 Nfkbie Gm25008 Mrpl14 Tmem63b 1600014C23Rik F630040K05Rik Lrrc73 Gnmt Tspo2 Lrfn2 Kif6 Rftn1 Kat2b Pot1b Mpnd Plin3
Safb2 Safb Rpl36 Ndufa11 Vmac 4930405O22Rik Man2a1 Gm17133 Ppp4r1 Mtcl1 Gm49937 Dlgap1 Tgif1 Gm41611 Myl12b Lpin2 Lbh Lclat1 Galnt14 Ehd3 Gm31328 Yipf4 Ltbp1 Fam98a Crim1
ENSMUSG00000117648 ENSMUSG00000091549 Cebpz Ndufaf7 Qpct Hnrnpll Galm Srsf7 Ttc39d Kcng3 Mta3 Ppm1b 1110020A21Rik Srbd1 ENSMUSG00000117628 Pigf Cript Epcam Foxn2 Mettl4 2700099C18Rik Gm20939 Lyzl1 Gm7400 Map3k8
4833419F23Rik Gm50096 Jcad Svil ENSMUSG00000117548 Wac ENSMUSG00000117505 Rbbp8 Gm50069 Riok3 Lama3 Cabyr Hrh4 Zfp521 Gm29992 Gm50097 B4galt6 Rnf125 Zfp397 Zscan30 Ino80c ENSMUSG00000084472 Tpgs2 AW554918 Gm16558
Pik3c3 Polr2d Gm26533 Wdr33 Sft2d3 Gypc Nrep Gm10549 Wnt8a Kdm3b Egr1 Cxxc5 ENSMUSG00000100320 Psd2 Pura Pfdn1 Ndufa2 Ik Hars1 Hars2 Pcdhac2 Pcdhga1 Gm37118 ENSMUSG00000103081 Pcdhgc3
BC037039 Gm38182 Gm29994 Hdac3 Rell2 Fchsd1 Pcdh1 Kctd16 Rbm27 Gm4013 Tcerg1 Dcp2 Ccdc112 Ticam2 Ap3s1 Atg12 ENSMUSG00000117429 ENSMUSG00000093158 Gm49975 ENSMUSG00000117765 Redrum Gm50366 Ctxn3 Isoc1 ENSMUSG00000080779
Camk2a Pde6a Ablim3 Sh3tc2 Adrb2 Gm9949 Txnl1 Wdr7 Atp8b1 Gm50352 Oacyl Sec11c Lman1 Chmp1b Gm50169 Mppe1 Afg3l2 Cep192 4930549G23Rik Mbd2 Smad4 St8sia5 ENSMUSG00000073532 Ark2n ENSMUSG00000056682
A330094K24Rik F830208F22Rik ENSMUSG00000087838 Gm18978 Nfatc1 Atp9b Sall3 Gm50292 Galr1 Zfp236 Gm10524 Gm30889 Gm50416 Cyb5a Fbxo15 Rttn Tmx3 Lrp5 Ndufv1 Gstp1 Ptprcap Grk2 A930001C03Rik Syt12 Rbm14
Gm21992 Dpp3 Slc29a2 Sf3b2 Gm50203 Sart1 ENSMUSG00000117959 Efemp2 Mus81 Ovol1 ENSMUSG00000117861 Kcnk7 Malat1 Syvn1 Vps51 Ppp2r5b Atg2a Kcnk4 Fkbp2 Stip1 Otub1 Cox8a Slc3a2 Wdr74 Gng3
Ganab ENSMUSG00000114220 Fth1 Fads3 Ddb1 Tkfc Ms4a10 Ms4a19 Ms4a1 Gm28935 Oosp1 Osbp Gm47243 Or9q1 Tle4 Gnaq ENSMUSG00000099316 Gm50277 Ostf1 Cemip2 ENSMUSG00000058927 ENSMUSG00000118001 Vldlr Slc1a1 Jak2
Minpp1 Gm54639 Gm29946 Lipn Slc16a12 ENSMUSG00000087579 A330032B11Rik Marchf5 Rbp4 Fra10ac1 Tbc1d12 Hells Blnk Frat1 Rrp12 Pgam1 Gm23113 Marveld1 Gm6937 R3hcc1l Hpse2 Cnnm1 Gm47936 Bloc1s2 Fbxw4
Npm3 Gm15491 Oga Armh3 4930505N22Rik Pitx3 Arl3 Sfxn2 Wbp1l As3mt Pcgf6 Taf5 Sh3pxd2a Gm50281 Gsto2 ENSMUSG00000092966 Itprip Cfap58 Mxi1 ENSMUSG00000118369 Smndc1 ENSMUSG00000117768 ENSMUSG00000097636 Dusp5 Smc3
Gm50402 Rbm20 Pdcd4 Gpam ENSMUSG00000118099 Gucy2g Zdhhc6 Vti1a Dclre1a Nhlrc2 4930449E18Rik Gm50270 Fhip2a B230217O12Rik Gm50285 Slc18a2 Gm29261 Rab11fip2 ENSMUSG00000091378 Prdx3 Grk5 Acbd7 Fam107b Gm23691 Camk1d
Nudt5 Cdc123 Sec61a2 ENSMUSG00000085818 Dhtkd1 Proser2 Echdc3 ENSMUSG00000087485 Gm38386 Taf3 ENSMUSG00000103570 Atp5f1c Kin ENSMUSG00000083900 Gm37520 Gm37851 Pter Trdmt1 Vim Hacd1 Nebl Commd3 4930426L09Rik Pip4k2a Etl4
Gad2 Abi1 Gm13422 Ehmt1 Nrarp Ndor1 Tmem203 Anapc2 Ssna1 Grin1 Entpd2 Fut7 Traf2 Ajm1 Rabl6 Lcn6 Bmyc Gpsm1 Dnlz ENSMUSG00000086779 Dipk1b Mrps2 Gtf3c5 Gm13385 Ntng2
6530402F18Rik ENSMUSG00000089597 Coq4 Trub2 Pkn3 Sh3glb2 Gm32316 BC005624 Usp20 Ncs1 Ass1 Mir6998 Nup214 Golga2 Swi5 Dnm1 Ciz1 Bbln Slc25a25 Naif1 Ak1 Angptl2 Gapvd1 AI182371 Cntrl
Gm35202 Mrrf Rbm18 Rc3h2 ENSMUSG00000085201 Arpc5l Ppp6c ENSMUSG00000082536 Mmadhc Gm13483 Arl6ip6 Prpf40a Gpd2 ENSMUSG00000054181 Acvr1 Upp2 Pkp4 Ccdc148 Tanc1 Cd302 Ly75 Dpp4 Cobll1 ENSMUSG00000086881 Scn2a
Ttc21b Dhrs9 Phospho2 Cfap210 Ssb Mettl5 ENSMUSG00000085735 Gorasp2 Gm26558 Dlx1 Dlx1as Itga6 Map3k20 6430710C18Rik Ola1 Sp9 Gpr155 ENSMUSG00000087176 Gm13708 Chn1os1 Hoxd13 Haglr Ttn Cwc22 ENSMUSG00000089462
Ppp1r1c Gm13686 Tfpi ENSMUSG00000097187 Slc43a1 Rtn4rl2 Nup160 ENSMUSG00000118479 Celf1 Slc39a13 Ddb2 Arfgap2 Lrp4 Dgkz Mir1955 Slc35c1 Cd82 ENSMUSG00000093033 Traf6 Slc1a2 Cd44 Apip Pdhx Depdc7 Eif3m
Lgr4 Slc12a6 Katnbl1 Ryr3 Dph6 Gm13972 Bmf Pak6 Ankrd63 Spint1 Oip5os1 Tyro3 Zfp106 Tmem62 ENSMUSG00000105465 Pdia3 Catsper2 Golm2 Gm14019 B2m Shf Bloc1s6 Bloc1s6os Cops2 Dtwd1
Fam227b Gabpb1 ENSMUSG00000098024 Sppl2a Ncaph Mtln Acoxl Tmem87b Polr1b Gm14029 Snrpb Mrps26 4930473A02Rik Ddrgk1 Atrn ENSMUSG00000085566 Pank2 Pcna ENSMUSG00000087377 AU019990 Chgb ENSMUSG00000085071 Kif16bos Thbd Gm25866
Gzf1 Cstdc2 Cst3 E130215H24Rik Rbck1 Trib3 Defb19 ENSMUSG00000082318 Dusp15 Pdrg1 Asxl1 2500004C02Rik Nol4l Snta1 Cbfa2t2 Chmp4b Eif2s2 Map1lc3a Procr Nfs1 Romo1 Epb41l1 Gm14169 5730471H19Rik Rpn2
Mroh8 Ctnnbl1 Tti1 Rprd1b Gm20412 Arhgap40 Gm14205 Actr5 Ppp1r16b Gm826 Mafb Chd6 Gm45447 Gm11454 Fitm2 ENSMUSG00000053353 Ttpal Pkig Stk4 Slpi Dbndd2 Pigt Pcif1 Ncoa5 Zmynd8
Ncoa3 Gm11464 ENSMUSG00000085129 Trp53rkb Znfx1 Zfas1 Gm25878 ENSMUSG00000098430 B4galt5 ENSMUSG00000085914 Gm20431 Peds1 Gm14321 ENSMUSG00000087684 Adnp Nfatc2 Bmp7 Gm14371 Gnasas1 ENSMUSG00000098342 Nelfcd Prelid3b ENSMUSG00000078872 Ppp1r3d Fam217b
Psma7 Ss18l1 Hrh3 Rbbp8nl Gid8 Dido1 Mir124a-3 ENSMUSG00000098051 Zfp512b Samd10 Prpf6 Myt1 Pcmtd2 Pex2 Mrps28 Zbtb10 Fabp5 E2f5 Ythdf3 Mtfr1 ENSMUSG00000082766 Ect2 1700125G22Rik Fndc3b Mir7008
Pik3ca Ttc14 Dcun1d1 ENSMUSG00000085655 Acad9 Ccna2 Il21 Gm43822 Cetn4 Bbs12 Gm43439 Gm5148 ENSMUSG00000106441 Intu Plk4 Abhd18 6430590A07Rik Rab33b Gm38160 Gm37170 Exosc8 Alg5 Rnf13 1700007F19Rik ENSMUSG00000104586
Tsc22d2 Selenot P2ry12 Gm37488 Dhx36 Shox2 ENSMUSG00000102677 Gm35584 1110032F04Rik Gm17641 Kpna4 Golim4 Ppid Map9 Gm10710 Dchs2 ENSMUSG00000102137 Gm26771 Gatb ENSMUSG00000085527 Dclk2 Fcrl1 Etv3 Lrrc71 Mettl25b
Isg20l2 Crabp2 Mef2d ENSMUSG00000103304 Rit1 Rusc1 Efna1 ENSMUSG00000086389 Adam15 Cks1b Shc1 Pbxip1 Cfap141 Tpm3 Them4 Snx27 Cgn Pogz Selenbp1 Mir8099-1 Cdc42se1 Mllt11 Ctss ENSMUSG00000106383 Mcl1
Adamtsl4 Plekho1 Sf3b4 Sv2a H2ac21 H2bc21 H2ac20 Gm15444 ENSMUSG00000106431 Gm42743 Gm20628 H2bc18 Bcl9 Prkab2 Notch2 ENSMUSG00000080832 Ptgfrn Gm43467 Gm42939 Mab21l3 Tspan2 Tspan2os Sike1 Hipk1 Ptpn22
ENSMUSG00000084760 Gm43065 Phtf1 Phtf1os Ppm1j Rhoc St7l Capza1 Wnt2b ENSMUSG00000074344 Wdr77 Atp5pb Gm42890 Lrif1 ENSMUSG00000098108 Rbm15 Kcnc4 Alx3 Strip1 ENSMUSG00000078604 Ahcyl1 Gnai3 Sypl2 ENSMUSG00000105961 ENSMUSG00000105371
Rnpc3 Gm4332 Ptbp2 Tlcd4 Alg14 Cnn3 F3 Gm43823 ENSMUSG00000057359 Mir760 ENSMUSG00000105057 Bcar3 Gm43569 ENSMUSG00000105784 Snora24 ENSMUSG00000104960 Gm43010 Gm42514 ENSMUSG00000105550 Gm43652 Cfi Gm43351 Lef1 Hadh Papss1
Npnt Ints12 Gstcd Tet2 Gm42567 Slc39a8 Gm43428 Gm567 Ddit4l 1110002E22Rik Adh1 Eif4e Mir1956 Kyat3 ENSMUSG00000105923 Gm24728 Mcoln2 Spata1 Gng5 Rpf1 ENSMUSG00000048652 Prkacb ENSMUSG00000105698 Gipc2 4930482G09Rik
Gm43833 Acadm Erich3 Srsf11 Plag1 Chchd7 ENSMUSG00000085295 Sdcbp Rab2a Chd7 ENSMUSG00000085558 ENSMUSG00000084215 Osgin2 Wwp1 Ccnc Usp45 ENSMUSG00000083376 Mms22l Klhl32 Map3k7 Pm20d2 Gm25623 Rars2 Orc3 C9orf72
ENSMUSG00000084828 4930509K18Rik Bag1 Chmp5 Ube2r2 Dcaf12 Kif24 Nudt2 Rpp25l Sigmar1 Dnajb5 ENSMUSG00000085351 Hint2 Reck Clta Rnf38 Gm12493 Grhpr Tomm5 Dcaf10 Tmod1 Xpa ENSMUSG00000087383 Nans Galnt12
Col15a1 Tgfbr1 ENSMUSG00000080850 Zfp189 Mrpl50 Rnf20 Rad23b Gm12507 Elp1 Abitram Txn1 Ecpas Dnajc25 ENSMUSG00000092345 Gng10 Susd1 Gm12529 E130308A19Rik Inip Snx30 Col27a1 Tnfsf15 Tnfsf8 Megf9 Dmac1
ENSMUSG00000087540 Gm12550 Rraga Haus6 Dennd4c Gm49890 Gm12607 Cdkn2a Caap1 Mysm1 ENSMUSG00000086251 Jun Cyp2j6 Tm2d1 ENSMUSG00000088548 Pgm1 Gm12702 Dnajc6 Gm12715 ENSMUSG00000093365 Ttc4 Acot11 Ssbp3 ENSMUSG00000085581 Lrrc42
Ift25 Ndc1 Lrp8 Lrp8os3 Orc1 Prpf38a Osbpl9 Rnf11 9630013D21Rik Atpaf1 Dmbx1 Lurap1 Mast2 Gpbp1l1 Nasp Ccdc163 Mmachc ENSMUSG00000086417 Kif2c Eri3 Hyi Slc2a1 Svbp Foxj3 Cited4
Ppt1 Heyl Pabpc4 Gm12915 Meaf6 Gm12932 Lsm10 Adprs 5730409E04Rik Psmb2 Sfpq Tmem35b Trim62 Ak2 Rnf19b 1700086P04Rik Tmem39b Ptp4a2 Spocd1 1700003M07Rik Pum1 Sdc3 Tmem200b Gm50475 Epb41
ENSMUSG00000077323 Gm28872 Snora16a Snhg12 ENSMUSG00000105911 Snora73a Snora73b Snhg3 Med18 Dnajc8 Rpa2 Wdtc1 Nudc Pigv Cd52 Mtfr1l Maco1 Tmem50a Rsrp1 Syf2 Runx3 Clic4 Srsf10 Pnrc2 Cnr2
Hmgcl Pithd1 E2f2 Tcea3 ENSMUSG00000066178 Kdm1a C1qb ENSMUSG00000101493 Cda Mul1 Camk2n1 Pla2g2c Ubxn10 Pla2g2d Pla2g2e Otud3 Rcc2 Crocc Fbxo42 Zbtb17 ENSMUSG00000048406 Casp9 Efhd2 Gm29367 Fhad1
Kazn Ubiad1 Mtor Srm Lzic Nmnat1 ENSMUSG00000084807 Spsb1 Rere Errfi1 1700045H11Rik Tnfrsf9 Phf13 Plekhg5 Hes3 Icmt Kcnab2 Wrap73 Tprg1l Arhgef16 Ttc34 Ski Gabrd Cdk11b Gm16023
Ssu72 Ints11 Cptp Ube2j2 AW011738 Perm1 Samd11 ENSMUSG00000111895 Cdk6 Gatad1 Mterf1b Cldn12 Abcb1a Tmem243 Elapor2 Gm15734 Sema3c Ptpn12 Armc10 Fbxl13 ENSMUSG00000104913 ENSMUSG00000098903 Hycc1 Agap3 ENSMUSG00000104190
Smarcd3 Dpp6 Gm26608 En2 Rnf32 Lmbr1 ENSMUSG00000097561 Nom1 Dnajb6 ENSMUSG00000053121 Garem2 3110082J24Rik Tmem214 Ost4 Preb Eif2b4 Snx17 Zfp513 Ppm1g Krtcap3 Ift172 Slc4a1ap Supt7l Fosl2 Ppp1cb
Gm43312 Pisd Prr14l Ctbp1 Uvssa ENSMUSG00000097271 Fam193a Tnip2 Add1 Gm42867 Nop14 Grk4 Htt Rgs12 Trmt44 Ablim2 Bloc1s4 Gm43701 Mrfap1 Stx18 Slc2a9 Gm22249 Zfp518b Bod1l Gm43020
Gm43177 Stim2 Klf3 ENSMUSG00000097640 ENSMUSG00000106205 Rbm47 Gm26725 Gm43343 Apbb2 Uchl1 Uchl1os Atp8a1 Gm5108 Guf1 ENSMUSG00000107291 Gabra4 Gm43499 1700071G01Rik C78283 Snora26 Rasl11b Gsx2 Tmem165 Aasdh Srp72
Polr2b Noa1 Igfbp7 Gm34728 Cenpc1 ENSMUSG00000106282 Adamts3 Cox18 Ankrd17 Cxcl1 Cxcl2 G3bp2 Naaa Ccdc158 Sowahb Fras1 Gm42602 Gm42601 Gm24623 Fgf5 Cfap299 2310034O05Rik Hpse Cds1 Zfp951
Glmn Rpap2 Dr1 Gm35315 Gtpbp6 Ep400 Gm15559 ENSMUSG00000099130 Pitpnb ENSMUSG00000099219 Gm27680 Gm43118 2900026A02Rik Gm42161 Lhfpl7 Gm17122 Ssh1 Mmab Mvk Fam222a Gm57857 2210016L21Rik Cabp1 Coq5 Cox6a1
ENSMUSG00000107288 ENSMUSG00000081282 Vsig10 ENSMUSG00000072688 ENSMUSG00000080412 Ddx54 Rita1 Oas1d Gm42930 Trafd1 Gm42020 Naa25 Tmem116 Erp29 Acad12 Sh2b3 Ppp1cc Pptc7 P2rx7 Camkk2 Gm43684 Rnf34 A930024E05Rik Morn3 Tmem120b
Rhof Psmd9 Il31 Clip1 Gm43797 Zcchc8 Denr Gm37415 Kmt5a Snrnp35 Rilpl1 Gm43034 Scarb1 Aacs Chchd2l2 Crcp Asl Tpst1 Sbds Tyw1 Rcc1l B230377A18Rik Gtf2i Eif4h Tmem270
ENSMUSG00000107322 Gm50473 Wbscr25 Nsun5 Tmem120a Polr2j Alkbh4 Mospd3 Spacdr Ppp1r35 Gpc2 Stag3 Gm43720 Zfp68 Gm42815 Dnaaf5 ENSMUSG00000086873 Micall2 Ints1 Mad1l1 Amz1 Ap5z1 Radil Tnrc18 Fbxl18
ENSMUSG00000090981 Rac1 ENSMUSG00000097287 Bhlha15 Smurf1 Pdap1 Bud31 Ptcd1 Cpsf4 Cdk8 Rpl21 Gm26597 D5Ertd605e ENSMUSG00000087647 Gm15411 Gm43129 Pon2 Slc25a13 Sdhaf3 Gm26774 C1galt1 Coxfa4 Tmem106b Foxp2 Capza2
ENSMUSG00000098567 ENSMUSG00000098767 ENSMUSG00000098874 Lsm8 ENSMUSG00000106874 Gm22267 Zfp800 Prrt4 Atp6v1f Smo Ube2h 1700095J07Rik 2210408F21Rik Podxl Gm13848 Gm43154 Agbl3 Stmp1 Zc3hav1 Fmc1 Hipk2 Kdm7a Gm49041 Ephb6 Casp2
Gm17472 Arhgef5 Gm44731 Tpk1 Zfp398 Zfp282 Zfp775 AI854703 Gimap4 Gsdme Osbpl3 Cycs 5430402O13Rik Hnrnpa2b1 Cbx3 Creb5 Plekha8 Mturn Gm28402 Gars1 Avl9 Vmn1r4 Herc3 Fam13a Smarcad1
Gm31520 2610300M13Rik Serbp1 Il12rb2 ENSMUSG00000106630 Igkv19-93 Gm43586 Eif2ak3 Rpl34-ps1 Gm1070 Cd8b1 Smyd1 Usp39 0610030E20Rik Gm45051 Tmem150a Vamp8 Kcmf1 Mrpl19 Gm44202 Hk2 Aup1 Htra2 Tlx2 Pcgf1
ENSMUSG00000079511 Ccdc142 Wbp1 Gm44287 Mob1a Dguok Ankrd53 1700124L16Rik Zfp638 Cyp26b1 Spr Sfxn5 Alms1 Dusp11 4930553P18Rik ENSMUSG00000101655 Gmcl1 Gm44036 Gm44417 Arhgap25 Gm44198 Isy1 Gm44187 Rpn1 ENSMUSG00000108010
Gata2 Eefsec ENSMUSG00000107561 Sec61a1 Gm44005 Abtb1 Mcm2 Txnrd3 Zxdc Gm44117 Gm44123 Iqsec1 Fbln2 Nr2c2 Rbsn Lrig1 Suclg2 Gm5881 Shq1 Crbn Itpr1 Lmcd1 Thumpd3 Gm43868 Mtmr14
Irak2 Gm43964 Gm43912 Gm26982 Atp2b2 Gm44331 Mkrn2 Raf1 ENSMUSG00000107994 Mbd4 Ift122 H1f8 ENSMUSG00000101878 Tmcc1 Zfp637 Zfp239 Bms1 Adipor2 Fbxl14 Erc1 Ninj2 Kdm5a ENSMUSG00000093409 Gdf3 Foxj2
Gm26826 Clec4a3 1700027F06Rik Pex5 Clstn3 Phb2 Emg1 Grcc10 Rnu7 Gm24175 Gm44259 4930417O13Rik Tnfrsf1a ENSMUSG00000107368 Tigar ENSMUSG00000106843 Tulp3 Gm26770 ENSMUSG00000107896 ENSMUSG00000107946 Gm44067 BC035044 Clec2f Gm47861 Gabarapl1
ENSMUSG00000097675 Magohb Gm44958 Ybx3 Etv6 Dusp16 Crebl2 H4c16 H2aj ENSMUSG00000105415 Art4 Strap Dera Spx St8sia1 C2cd5 ENSMUSG00000072677 Sox5os3 Bcat1 Kras Gm15706 Gm15499 Fgfr1op2 Ints13 Stk38l
Mir935 ENSMUSG00000085039 Leng1 Gm15929 Rps9 Rdh13 Ppp6r1 Gm44878 Kmt5c Gm24537 Rasl2-9 Zfp78 Zfp418 Clcn4 Mir5620 ENSMUSG00000109594 Zfp110 Rnf225 Zfp324 Zbtb45 Trim28 Chmp2a Ehd2 Dhx34 Bbc3
Tmem160 Strn4 Fkrp Ccdc8 Hif3a Psg16 Irf2bp1 Eml2 Mir330 ENSMUSG00000089636 Vasp ENSMUSG00000108854 Ercc1 Tomm40 Zfp180 Gm44793 Irgc Cadm4 Irgq Gm53033 Rps19 Rabac1 Atp1a3 Pou2f2 Erf
ENSMUSG00000108304 Ccdc97 Rab4b ENSMUSG00000084974 Sptbn4 Sertad1 Gm52980 Map3k10 Zfp607a Zfp850 Lrfn1 Gm6518 Pak4 Samd4b Fbxo17 Ech1 Actn4 Fam98c ENSMUSG00000099098 Gm44632 Zfp420 Zfp383 Zfp74 ENSMUSG00000063623 Zfp568
Zfp146 Gm5113 Etv2 Fxyd5 Gm10640 Pdcd2l Gpi1 Kctd15 Cebpa Gm45091 Nudt19 Pdcd5 ENSMUSG00000108332 Zfp939 ENSMUSG00000046372 ENSMUSG00000074903 Cd33 Zfp719 Zfp819 1700028J19Rik 2410002F23Rik Gm28496 Gm18256 Zfp473 Med25
Ap2a1 Gm15545 Prmt1 Scaf1 Prr12 Gm45713 Flt3l Pih1d1 Aldh16a1 Trpm4 Ppfia3 Mtag2 Gm45619 ENSMUSG00000084519 ENSMUSG00000109602 Emp3 Odad1 Kcnj11 Sergef Zdhhc13 Gm45282 Gm15888 Nipa1 Herc2 Gm34121
Atp10a Chrna7 Gm32633 Nsmce3 Tm2d3 Cers3 Gm44755 Nr2f2 Chaserr Mrps11 Mrpl46 Aen Mesp1 Gm44951 Prc1 Hddc3 Gm15880 Zfp592 Gm44899 Gm44967 Pde8a Rps17 2900076A07Rik Whamm Homer2
Btbd1 Gm45867 Efl1 Saxo2 Mex3b ENSMUSG00000109383 4933430H16Rik ENSMUSG00000108861 Gm45838 Tlnrd1 ENSMUSG00000092429 Prss23 Me3 ENSMUSG00000092071 Hikeshi Gm45222 Dlg2 Ankrd42 Gm37008 Usp35 Gdpd4 Myo7a Capn5 ENSMUSG00000097749 Gm44507
Emsy Gm44975 Snord15b Xrra1 Spcs2 Chrdl2 Pold3 Coa4 Plekhb1 Atg16l2 Stard10 Arap1 ENSMUSG00000110239 Numa1 Rnf121 Rhog Stim1 Gm45399 Trim68 Trim12a Gm15133 Mrpl17 Rpl27a Snora3 Dennd2b
Nrip3 Ampd3 B430319F04Rik Far1 Spon1 Rras2 Copb1 Pde3b 4933406I18Rik Calca ENSMUSG00000030664 Sox6 Plekha7 Xylt1 Gm45153 Arl6ip1 Gde1 Vps35l ENSMUSG00000108979 Mettl9 ENSMUSG00000053358 Igsf6 Dctn5 Palb2 Prkcb
Aqp8 Il4ra Sbk1 Gm30928 Sgf29 2510046G10Rik Mapk3 Ino80e Hirip3 Cdipt Cdiptos Pagr1b Dctpp1 Itgal Setd1a ENSMUSG00000108479 Prss36 Armc5 Zfp696 ENSMUSG00000096557 ENSMUSG00000077283 Wdr11 Nsmce4a Acadsb Ikzf5
Chst15 Gm10584 Gm44892 Fam53b Fgfr2 Edrf1 Ebf3 9430038I01Rik Stk32c ENSMUSG00000110115 Inpp5a Mir202 ENSMUSG00000085354 Mir7686 Zfp511 Tubgcp2 Mtg1 Bet1l Ric8a Gm45785 Ifitm2 Gm45717 Pkp3 Sigirr Gm5905
Phrf1 Taldo1 Slc25a22 Polr2l Kcnq1 ENSMUSG00000101360 Slc67a1 Phlda2 Ppfia1 Ccnd1 Pnpla6 Xab2 Pet100 Retn Rprl3 Evi5l Snapc2 Timm44 Gm7461 Gm6410 Gm44784 Ing1 Atp11a Mcf2l F10
Cul4a Pcid2 Upf3a Fbxo25 Tdrp Cln8 Gm16350 Thsd1 Polb Plat Golga7 Gm45412 Ash2l Hgsnat Erlin2 Dusp26 Ppp2cb Ubxn8 Gtf2e2 ENSMUSG00000049476 Dctn6 ENSMUSG00000110178 Dusp4 Ppp1r3b Gm45469
Eri1 Prag1 Gm35520 Tusc3 Zdhhc2 Slc7a2 Frg1 Gm6329 Slc25a4 Gm45253 Casp3 Primpol Irf2 Ing2 ENSMUSG00000074357 ENSMUSG00000052825 Wdr17 Hpgd Fbxo8 Cep44 Nek1 Sh3rf1 Cbr4 Klhl2 Tma16
Gm25275 ENSMUSG00000087266 Csgalnact1 Zfp930 Hapln4 Nr2c2ap Cope Ddx49 ENSMUSG00000087408 ENSMUSG00000110052 Rex1bd Uba52 Fkbp8 Ssbp4 Lrrc25 Pgpep1 Lsm4 Jund ENSMUSG00000080058 Rab3a Ankle1 Mrpl34 Gtpbp3 Bst2 Niban3
Jak3 Zfp709 Or2z9 Rab8a Gm16091 Hsh2d Klf2 Lsm6 Anapc10 Abce1 Inpp4b Noazfp Rnf150 Scoc Adgre5 Asf1b Gm10644 Gm26887 Yju2b Rnaseh2a ENSMUSG00000118643 Fbxw9 A230103J11Rik Itfg1 Phkb
Adcy7 Gnao1 Gm30606 Amfr Cpne2 Psme3ip1 Rspry1 Arl2bp Drc7 Ndrg4 Got2 Gm45297 Cbfb Phaf1 Exoc3l Kctd19 Lrrc36 Ripor1 Ctcf Gfod2 Tsnaxip1 Ranbp10 Cenpt Thap11 Nutf2
Pskh1 Esrp2 1810019D21Rik Pla2g15 Zfp90 Sntb2 Terf2 Mir7075 ENSMUSG00000102271 Nfat5 Pkd1l3 Zfp821 Marveld3 Cmtr2 Mtss2 St3gal2 Mlkl Wdr59 Znrf1 Zfp1 Tmem231 Gabarapl2 Kars1 Terf2ip Syce1l
Wwox Cmc2 Cenpn Cmip Mir7077 Mbtps1 Gm38379 Clmb Cox4i1 Emc8 Gm27021 Fbxo31 Zcchc14 Slc7a5 ENSMUSG00000074052 Zc3h18 Snai3 Trappc2l Galns Acsf3 Gm39271 Spg7 Cpne7 Fanca Spire2
Nup133 Gm45890 Abcb10 ENSMUSG00000089745 Disc1 Sipa1l2 Pcnx2 A730098A19Rik Kcnk1 Gm26759 ENSMUSG00000110498 Gm31718 Nrp1 Mir1903 Itgb1 Gm10719 Gm10715 Gucy1a2 Mtmr2 ENSMUSG00000111613 Chordc1 Zfp846 ENSMUSG00000087728 Gm50491 Icam1
ENSMUSG00000097439 Atg4d ENSMUSG00000110915 Tmed1 Carm1 Yipf2 Timm29 Smarca4 Ldlr ENSMUSG00000097155 Spc24 Dock6 Rab3d Swsap1 Epor Pigyl Matcap2 Npsr1 Septin7 Vps26b Ncapd3 Prdm10 4930517E14Rik Nfrkb Ets1
St3gal4 4930581F22Rik Ccdc15 Siae Spa17 Zfp202 Gm48127 Gm48129 ENSMUSG00000111167 ENSMUSG00000087456 Oaf Thy1 ENSMUSG00000111415 Abcg4 H2ax ENSMUSG00000105072 Gm48853 Slc37a4 Gm26306 Rps25 Trappc4 Cenatac Mpzl2 Pafah1b2 Nxpe4
Nxpe1-ps Alg9 Sik2 Pou2af2 Rdx ENSMUSG00000099213 Ddx10 Dnaja4 Ireb2 Hmg20a Peak1 Lingo1 Imp3 Snupn ENSMUSG00000074280 ENSMUSG00000111414 Cox5a Edc3 Ubl7 Loxl1 Gm47271 Neo1 Arih1 Parp6 Rplp1
Kif23 Glce Mir5133 Cln6 Calml4 Smad3 Smad6 Map2k1 Dennd4a Parp16 Clpx Kbtbd13 Mtfmt Plekho2 Dapk2 Herc1 Ca12 Rps27l Tpm1 Rora Adam10 Aldh1a2 Myzap Tcf12 Zfp280d
Gm27253 Mns1 Nedd4 Pigb Pigbos1 Rab27a Onecut1 ENSMUSG00000090001 Lysmd2 Lrrc1 ENSMUSG00000093211 ENSMUSG00000111580 Fbxo9 Cgas Mto1 Gm17324 Sh3bgrl2 Gm16202 Bcl2a1d Gm37560 9330159M07Rik Gm26611 Bcl2a1a Bcl2a1b Gm29094
Minar1 Tmed3 Plscr1 Plod2 B430319G15Rik Dipk2a Paqr9 ENSMUSG00000102097 Mrps22 Faim Pik3cb Cep70 Gm38327 ENSMUSG00000103857 Dbr1 Slco2a1 Rab6b ENSMUSG00000085168 4932413F04Rik Gm25904 Mrpl3 Atp2c1 Alas1 Gm33564 Rad54l2
Dcaf1 Gm17041 Tusc2 Gnai2 Rbm6 Camkv Gm37974 Apeh 4930447F24Rik Dag1 Gm37401 Qrich1 Arih2 Prkar2a Nckipsd ENSMUSG00000093067 Shisa5 Elp6 Kif9 Klhl18 Pth1r Als2cl Tmie Clasp2 Trim71
Cnot10 Dync1li1 Cmtm7 ENSMUSG00000080848 Tgfbr2 Gm31410 Golga4 Plcd1 Myd88 Xylb Acvr2b Exog 4930516B21Rik Scn5a Wdr48 Gm2449 Rpsa Gm24044 Gm38642 Gm47069 Ano10 1110059G10Rik Kif15 Tmem42 Gm9856
Gm49323 Lztfl1 Ppp2r3d Ccdc120 Slc35a2 Gata1 Mid1ip1 1810030O07Rik 5730405O15Rik Cask Gm14636 Jade3 Uba1 Cfp Uxt A230072C01Rik Akap17b Slc25a43 Upf3b Ndufa1 Rnf113a1 Lamp2 6030498E09Rik Gria3 Apln
Sash3 Zdhhc9 Rab33a Zfp280c Firre Stk26 Mbnl3 ENSMUSG00000086173 AW822252 Slc9a6 Mtm1 Hmgb3 Zfp275 Pnck Arhgap4 Rpl10 ENSMUSG00000015290 Slc10a3 Prkx ENSMUSG00000083367 Hsf3 Efnb1 Slc7a3 Gm14842 Foxo4
Med12 Gjb1 Taf1 Rtl5 Gm9159 Abcb7 Uprt Fgf16 Brwd3 2810403D21Rik Tasl2 Chm Dach2 Diaph2 Cstf2 Armcx4 B230119M05Rik Bex4 Tceal7 Bex3 Dnaaf6 Nup62cl Mid2 Pak3 Vcf2
Gnl3l Phf8 Ribc1 Smc1a Map7d2 Pdha1 Phka2 Cdkl5 Txlng ENSMUSG00000064428 Siah1b Gm15261 Mid1 G530011O06Rik Uty
